# transporter inhibitor activity

Organism: Gallus gallus
Source: Gene Ontology annotations
Aspect: molecular function
Evidence codes: IEA electronic annotation

Binds to and stops, prevents, or reduces the activity of a transporter.

Genes annotated directly (3):
- PLN (phospholamban): enables, IEA
- CALM1 (calmodulin 1): enables, IEA
- PCSK9 (proprotein convertase subtilisin/kexin type 9): enables, IEA

Further genes annotated to more specific terms (22):
LAMP2 NEDD4L ENSA WNK4 ANO9 LAMP1 PACSIN3 STOM STOML1 NEDD4 YWHAE WNK2 ITPR1 SPINK5 TMC7 COMMD1 STX1A SLC30A1 BCL2 WNK1 CAV1 CFTR

Identifier: GO:0141110
Parent terms: is a molecular function inhibitor activity; is a transporter regulator activity
Child terms with annotated genes: channel inhibitor activity (24)
